mmu-miR-6995-3p
Mus musculus, DIANA-TarBase v9

Targets supported by HITS-CLIP (2):
Cited2, Top2a
